Organism: Xenopus laevis
Source: Gene Ontology annotations
Aspect: molecular function
Evidence codes: IDA direct assay; ISS sequence or structural similarity

Genes annotated directly (4):
- fmr1.S (fragile X messenger ribonucleoprotein 1 S homeolog): enables, ISS
- patl2.L (protein associated with topoisomerase II homolog 2 L homeolog): enables, IDA PMID:20826699
- patl1.L (protein associated with topoisomerase II homolog 1 L homeolog): enables, IDA PMID:20826699
- fmr1.L (fragile X messenger ribonucleoprotein 1 L homeolog): enables, ISS

GO term: poly(G) binding
Binding to a sequence of guanine residues in an RNA molecule.
Identifier: GO:0034046
Synonyms: poly(G) binding, within an RNA molecule; poly(rG) binding
Parent terms: is a poly-purine tract binding
